# Postural orthostatic tachycardia syndrome due to NET deficiency

Organism: Homo sapiens
Source: Orphanet rare diseases and associated genes

A rare, genetic, primary orthostatic disorder characterized by dizziness, palpitations, fatigue, blurred vision and tachycardia following postural change from a supine to an upright position, in the absence of hypotension. A syncope with transient cognitive impairment and dyspnea may also occur. The norepinephrine transporter deficiency leads to abnormal uptake and high plasma concentrations of norepinephrine.

Associated genes (1):
- SLC6A2 (solute carrier family 6 member 2): disease-causing germline mutation(s) (loss of function), PMID:10684912

Identifier: ORPHA:443236
Parent terms: is a Genetic primary orthostatic disorder; is a Primary orthostatic disorder
